Acrocyanosis
Homo sapiens, Human Phenotype Ontology gene annotations

Bluish discoloration of the skin of the hands or feet.

Identifier: HP:0001063
Synonyms: Persistent blue color of hands or feet; Persistent blue colour of hands or feet
Parent terms: is a Peripheral cyanosis

Genes with this phenotype in their diseases (37):
- ADAR (adenosine deaminase RNA specific): Aicardi-Goutières syndrome (ORPHA:51, occasional)
- SFTPA1 (surfactant protein A1): Idiopathic pulmonary fibrosis (ORPHA:2032, frequent)
- AGXT (alanine--glyoxylate aminotransferase): primary hyperoxaluria type 1 (OMIM:259900)
- ATP11A (ATPase phospholipid transporting 11A): Idiopathic pulmonary fibrosis (ORPHA:2032, frequent)
- SEPTIN9 (septin 9): Neuralgic amyotrophy (ORPHA:2901, occasional)
- DSP (desmoplakin): Idiopathic pulmonary fibrosis (ORPHA:2032, frequent)
- PAX3 (paired box 3): Waardenburg syndrome type 3 (ORPHA:896, occasional)
- ABCA3 (ATP binding cassette subfamily A member 3): Idiopathic pulmonary fibrosis (ORPHA:2032, frequent)
- IFIH1 (interferon induced with helicase C domain 1): Aicardi-Goutières syndrome (ORPHA:51, occasional)
- ELP1 (elongator acetyltransferase complex subunit 1): Riley-Day syndrome (OMIM:223900); Familial dysautonomia (ORPHA:1764, occasional)
- MVK (mevalonate kinase): Hyperimmunoglobulinemia D with periodic fever (ORPHA:343, occasional)
- SFTPA2 (surfactant protein A2): Idiopathic pulmonary fibrosis (ORPHA:2032, frequent)
- FAM13A (family with sequence similarity 13 member A): Idiopathic pulmonary fibrosis (ORPHA:2032, frequent)
- FXN (frataxin): Friedreich ataxia (ORPHA:95, frequent)
- SFTPC (surfactant protein C): Idiopathic pulmonary fibrosis (ORPHA:2032, frequent)
- RPS6KA3 (ribosomal protein S6 kinase A3): Coffin-Lowry syndrome (OMIM:303600)
- DPP9 (dipeptidyl peptidase 9): Idiopathic pulmonary fibrosis (ORPHA:2032, frequent)
- LSM11 (LSM11, U7 small nuclear RNA associated): Aicardi-Goutières syndrome (ORPHA:51, occasional)
- RNASEH2B (ribonuclease H2 subunit B): Aicardi-Goutières syndrome (ORPHA:51, occasional)
- TREX1 (three prime repair exonuclease 1): Aicardi-Goutieres syndrome 1 (OMIM:225750); Aicardi-Goutières syndrome (ORPHA:51, occasional)
- FUCA1 (alpha-L-fucosidase 1): Fucosidosis (ORPHA:349, occasional)
- MUC5B (mucin 5B, oligomeric mucus/gel-forming): Idiopathic pulmonary fibrosis (ORPHA:2032, frequent)
- TERC (telomerase RNA component): Idiopathic pulmonary fibrosis (ORPHA:2032, frequent)
- PARN (poly(A)-specific ribonuclease): Idiopathic pulmonary fibrosis (ORPHA:2032, frequent)
- COL5A1 (collagen type V alpha 1 chain): Classical Ehlers-Danlos syndrome (ORPHA:287, occasional)
- COQ4 (coenzyme Q4): neonatal encephalomyopathy-cardiomyopathy-respiratory distress syndrome (OMIM:616276, 1/3)
- SAMHD1 (SAM and HD domain containing deoxynucleoside triphosphate triphosphohydrolase 1): Aicardi-Goutières syndrome (ORPHA:51, occasional)
- TCF4 (transcription factor 4): Pitt-Hopkins syndrome (ORPHA:2896, frequent)
- RTEL1 (regulator of telomere elongation helicase 1): Idiopathic pulmonary fibrosis (ORPHA:2032, frequent)
- RNU7-1 (RNA, U7 small nuclear 1): Aicardi-Goutières syndrome (ORPHA:51, occasional)
- ETHE1 (ETHE1 persulfide dioxygenase): Ethylmalonic encephalopathy (ORPHA:51188, frequent); ethylmalonic encephalopathy (OMIM:602473, 4/5)
- RNASEH2A (ribonuclease H2 subunit A): Aicardi-Goutières syndrome (ORPHA:51, occasional)
- STN1 (STN1 subunit of CST complex): Idiopathic pulmonary fibrosis (ORPHA:2032, frequent)
- RNASEH2C (ribonuclease H2 subunit C): Aicardi-Goutières syndrome (ORPHA:51, occasional)
- TERT (telomerase reverse transcriptase): Idiopathic pulmonary fibrosis (ORPHA:2032, frequent)
- COL5A2 (collagen type V alpha 2 chain): Classical Ehlers-Danlos syndrome (ORPHA:287, occasional)
- COL1A1 (collagen type I alpha 1 chain): Classical Ehlers-Danlos syndrome (ORPHA:287, occasional)

Genes in whose patients this phenotype was looked for and not seen (1):
- RNU5B-1 (RNA, U5B small nuclear 1): neurodevelopmental disorder with seizures and joint laxity (OMIM:621302, 0/6)
